# positive regulation of gene expression

Organism: Aspergillus nidulans FGSC A4
Source: Gene Ontology annotations
Aspect: biological process
Evidence codes: IBA biological aspect of ancestor; IEA electronic annotation

Any process that increases the frequency, rate or extent of gene expression. Gene expression is the process in which a gene's coding sequence is converted into a mature gene product (protein or RNA).

Genes annotated directly (2):
- ANIA_04273 (C2 domain protein): involved in, IBA
- ANIA_01546 (transcriptional regulator SIN3): involved in, IEA

Further genes annotated to more specific terms (30):
ANIA_03926, cwc2, ANIA_02973, rmt2, ANIA_06695, ANIA_04315, swr1, ANIA_04546, atp25, gcnE, gisB, ANIA_01521, ANIA_04875, ANIA_05111, ANIA_03413, ANIA_06651, ANIA_07450, ANIA_00167, ANIA_01013, ANIA_10191, ANIA_04015, ANIA_04861, guf1, spt6, ANIA_01288,
ANIA_04694, ANIA_00625, ANIA_00505, ANIA_06599, ANIA_02278

Identifier: GO:0010628
Parent terms: is a regulation of gene expression; is a positive regulation of macromolecule biosynthetic process
Regulates: positively regulates gene expression
Child terms with annotated genes: negative regulation of heterochromatin formation (1); transcription antitermination (2); positive regulation of RNA splicing (2); positive regulation of translation (16); positive regulation of gene expression, epigenetic (5); negative regulation of mRNA catabolic process (4)
